# condensin

Organism: Homo sapiens
Source: Harmonizome dataset GeneRIF Biological Term Annotations
Set type: biological term
Association: gene-biological term associations from literature-supported statements describing functions of genes
Measurement: association by literature curation

Genes (24):
- SIRT1 (sirtuin 1)
- AURKB (aurora kinase B)
- SMC5 (structural maintenance of chromosomes 5)
- HSPA1A (heat shock protein family A (Hsp70) member 1A)
- CASP3 (caspase 3)
- BRD3 (bromodomain containing 3)
- H2AC20 (H2A clustered histone 20)
- SMC6 (structural maintenance of chromosomes 6)
- SMC4 (structural maintenance of chromosomes 4)
- CDK1 (cyclin dependent kinase 1)
- DNMT3B (DNA methyltransferase 3 beta)
- LIG4 (DNA ligase 4)
- SMC2 (structural maintenance of chromosomes 2)
- TBP (TATA-box binding protein)
- MCPH1 (microcephalin 1)
- NCAPG2 (non-SMC condensin II complex subunit G2)
- NCAPD2 (non-SMC condensin I complex subunit D2)
- PARP1 (poly(ADP-ribose) polymerase 1)
- HSF2 (heat shock transcription factor 2)
- NCAPD3 (non-SMC condensin II complex subunit D3)
- NCAPH (non-SMC condensin I complex subunit H)
- CTCF (CCCTC-binding factor)
- PTPA (protein phosphatase 2 phosphatase activator)
- NCAPH2 (non-SMC condensin II complex subunit H2)
